Organism: Mus musculus
Source: Alliance of Genome Resources disease annotations
Evidence codes: IEA electronic annotation; TAS traceable author statement

Associated genes (3):
- Abcc8 (ATP-binding cassette, sub-family C member 8): implicated, TAS (Abcc8<tm1Jbry>) PMID:10734066
- Ins1 (insulin I): implicated via orthology, IEA based on INS (Hsa)
- Ins2 (insulin II): implicated via orthology, IEA based on INS (Hsa)

Further genes annotated to more specific terms (2):
- Zfp57 (zinc finger protein 57)
- Kcnj11 (potassium inwardly rectifying channel, subfamily J, member 11)

Disease: transient neonatal diabetes mellitus
A neonatal diabetes that is characterized by hyperglycemia during the neonatal period that remits during infancy but recurs in later life in most patients.
Identifier: DOID:0060334
Synonyms: DMTN; TNDM; TRANSITORY NEONATAL DIABETES MELLITUS
Parent terms: is a neonatal diabetes mellitus
Child terms with annotated genes: transient neonatal diabetes mellitus 3 (1); transient neonatal diabetes mellitus 1 (1); transient neonatal diabetes mellitus 2 (1)
